PMC5618525 F3
Homo sapiens, Enrichr library PFOCR Pathways 2023

Study: PMC5618525
Set type: genes read from a pathway figure of a published paper
Resource: https://pfocr.wikipathways.org/

Genes (10):
- BCL2 (BCL2 apoptosis regulator)
- CCND3 (cyclin D3)
- FOXO1 (forkhead box O1)
- IGL (immunoglobulin lambda locus)
- IL7R (interleukin 7 receptor)
- JAK3 (Janus kinase 3)
- MCL1 (MCL1 apoptosis regulator, BCL2 family member)
- RAG1 (recombination activating 1)
- RAG2 (recombination activating 2)
- TCF3 (transcription factor 3)
